# regulation of protein-containing complex assembly

Organism: Canis lupus familiaris
Source: Gene Ontology annotations
Aspect: biological process
Evidence codes: IEA electronic annotation

Any process that modulates the frequency, rate or extent of protein complex assembly.

Genes annotated directly: involved in, IEA (11):
IKBKE, APOE, HJURP, PINK1, DAB2IP, ANKRA2, HCFC1, LATS1, TRAF2, NCLN, CD36

Further genes annotated to more specific terms (237):
A0A8I3N0P9, A0A8I3N564, A0A8I3NQG6, A0A8I3NXL7, A0A8I3P6S3, A0A8I3PNN9, A0A8I3RRG9, A0A8I3RV69, ABCA1, ABHD17A, ABHD8, ABITRAM, ABL1, ADCY7, ADD1, ADD2, ADD3, AIDA, ALOX15, AMBRA1, ANKRD27, ANKRD53, ARFGEF1, ARHGAP18, ARHGAP28,
ARPC5, ARPC5L, ATM, ATR, AVIL, BAIAP2, BAIAP2L1, BAIAP2L2, BBC3, BTK, CAMSAP2, CAMSAP3, CAPG, CAPZA2, CAPZA3, CAPZB, CARD8, CARMIL1, CCL21, CCL26, CDC42EP1, CDC42EP2, CDC42EP3, CDC42EP4, CDC42EP5,
CDH5, CDK5RAP2, CKAP5, CLIP1, CLIP3, CLU, COTL1, CPTP, CRACD, CRYAB, CSF2, CSF3, CTTN, CYFIP1, CYFIP2, CYRIA, CYRIB, DACT1, DBNL, DCTN1, DHX33, DKK1, DRG1, EIF4G1, EML2,
EP300, ESAM, EVL, FAM120A, FARP2, FBXL2, FCHSD1, FCHSD2, FER, FERMT1, FERMT2, FES, FLII, FNIP1, FNIP2, GAK, GBA2, GIT1, GNL3L, GSK3B, GSN, HAX1, HCK, HCLS1, HDAC6,
HIP1R, HMGB1, HSP90AA1, HSPA1A, ICE1, IFT54, IL5, INPP5J, ISG15, JAM3, JMJD6, KANK1, KANK2, KANK3, KANK4, KCNK13, KIF21A, KIF9, LATS2, LGALS3, LMOD1, LMOD2, LMOD3, LOC106558389, LOC119877792,
LOC475831, LOC610407, LOC612266, LRRK2, MAPRE3, MARCHF5, MARK4, MAVS, MED25, MEFV, MMP1, MMP3, MTPN, MYADM, MYD88, NAPA, NAPB, NAV3, NCK1, NCK2, NCKAP1, NEK7, NLRC3, NME7, NOP53,
NUMA1, OCLN, OGT, OPRD1, OR6A2, PDE4DIP, PFN1, PFN2, PFN3, PIEZO1, PLEKHG2, PPP2CA, PRKCD, PRKCE, PRKCZ, PRKD1, PSRC1, PTK2B, PTPN22, PYCARD, RAF1, RASA1, RASIP1, RHOC, RIOK3,
RNF4, RPL13A, RPS3, SCIN, SENP6, SKAP1, SLAIN1, SLAIN2, SLF1, SLF2, SNCA, SNX9, SORL1, SOST, SPTB, SPTBN1, SPTBN2, SSH1, SSH2, SSH3, STMN2, STUB1, STX1B, STXBP6, SUB1,
SVIL, SVIP, SYK, SYNGR3, TBCD, TERF1, TFIP11, TGFB1, THRA, TLR4, TLR9, TMC8, TMOD1, TMOD3, TMOD4, TNF, TPPP2, TPPP3, TRABD2B, TRAPPC12, TREM2, TRIM11, TRIM65, TUBB4A, TWF1,
TWF2, UBLCP1, ULK1, USP50, VASP, VCP, VIL1, VILL, ZDHHC12, ZDHHC5, ZNF827, ZNFX1

Identifier: GO:0043254
Parent terms: is a regulation of cellular component biogenesis; is a regulation of cellular component organization
Regulates: regulates protein-containing complex assembly
Child terms with annotated genes: regulation of synaptic vesicle priming (4); negative regulation of protein-containing complex assembly (86); positive regulation of protein-containing complex assembly (112); regulation of protein polymerization (130); regulation of protein oligomerization (5); regulation of integrin activation (7); regulation of SNARE complex assembly (4); regulation of RNA polymerase II transcription preinitiation complex assembly (5); regulation of podosome assembly (5); regulation of chaperone-mediated protein complex assembly (1); regulation of high-density lipoprotein particle assembly (1); regulation of kinetochore assembly (4); regulation of proteasome assembly (1); regulation of AIM2 inflammasome complex assembly (1); regulation of NLRP3 inflammasome complex assembly (32); regulation of formation of translation preinitiation complex (1); regulation of VCP-NPL4-UFD1 AAA ATPase complex assembly (1); regulation of Wnt-Frizzled-LRP5/6 complex assembly (1); regulation of shelterin complex assembly (2); regulation of beta-catenin-TCF complex assembly (1); regulation of telomerase catalytic core complex assembly (2); regulation of clathrin coat assembly (2); regulation of eukaryotic translation initiation factor 4F complex assembly (1); regulation of mediator complex assembly (1)
